club cell differentiation
Rattus norvegicus, Gene Ontology annotations

The process in which a relatively unspecialized cell acquires specialized features of a club cell. A club cell is an unciliated epithelial cell found in the respiratory and terminal bronchioles.

Identifier: GO:0060486
Synonyms: Clara cell differentiation
Parent terms: is a lung epithelial cell differentiation
Aspect: biological process
Evidence codes: ISO sequence orthology; ISS sequence or structural similarity

Genes annotated directly (5):
- Wfdc2 (WAP four-disulfide core domain 2): involved in, ISS; ISO
- Nfib (nuclear factor I/B): involved in, ISO
- Nkx2-1 (NK2 homeobox 1): acts upstream of or within, ISO
- Gata6 (GATA binding protein 6): acts upstream of or within, ISO
- Rbpj (recombination signal binding protein for immunoglobulin kappa J region): acts upstream of or within, ISO
